Organism: Homo sapiens
Source: Enrichr library Rummagene kinases
Set type: gene sets mined from supplementary tables of open-access papers
Resource: https://rummagene.com/

Genes (15):
FAM171A2, SAA1, RUNX1T1, SCUBE3, GPRC5C, GPC1, SAA2, EZR, TTC14, EEF1A2, CRYAB, RBMS3, B4GALT6, SLC16A12, SPATA13

Set: PMC6308911-mmc1.xlsx-ENCODE IR IGH NGH-Unnamed 45 INSR
Study: PMC6308911
